Organism: Macaca mulatta
Source: Gene Ontology annotations
Aspect: molecular function
Evidence codes: IBA biological aspect of ancestor; IEA electronic annotation

Genes annotated directly (1):
- TPMT: enables, IEA; IBA

GO term: thiopurine S-methyltransferase activity
Catalysis of the reaction: S-adenosyl-L-methionine + a thiopurine = S-adenosyl-L-homocysteine + a thiopurine S-methylether.
Identifier: GO:0008119
Parent terms: is a S-methyltransferase activity; is a S-adenosylmethionine-dependent methyltransferase activity
